Organism: Homo sapiens
Source: DGIdb

Targets (37):
- PIK3CG (phosphatidylinositol-4,5-bisphosphate 3-kinase catalytic subunit gamma): NCI
- VDR (vitamin D receptor): DTC
- CYP2D6 (cytochrome P450 family 2 subfamily D member 6 (gene/pseudogene)): DTC, PharmGKB
- CYP2C19 (cytochrome P450 family 2 subfamily C member 19): DTC
- CYP3A4 (cytochrome P450 family 3 subfamily A member 4): DTC, NCI, PharmGKB
- PIK3CB (phosphatidylinositol-4,5-bisphosphate 3-kinase catalytic subunit beta): NCI
- IDH1 (isocitrate dehydrogenase (NADP(+)) 1): DTC
- EHMT2 (euchromatic histone lysine methyltransferase 2): DTC
- FDFT1 (farnesyl-diphosphate farnesyltransferase 1): NCI
- ABCG2 (ATP binding cassette subfamily G member 2 (JR blood group)): PharmGKB
- APOA5 (apolipoprotein A5): PharmGKB
- CYP4F2 (cytochrome P450 family 4 subfamily F member 2): PharmGKB
- TFPI (tissue factor pathway inhibitor): NCI
- LDLR (low density lipoprotein receptor): PharmGKB
- SOAT1 (sterol O-acyltransferase 1): NCI
- PPARA (peroxisome proliferator activated receptor alpha): PharmGKB
- APOB (apolipoprotein B): NCI
- SMN2 (survival of motor neuron 2, centromeric): DTC
- CDK2 (cyclin dependent kinase 2): NCI
- SMN1 (survival of motor neuron 1, telomeric): DTC
- HMGCR (3-hydroxy-3-methylglutaryl-CoA reductase): inhibitor; ChEMBL, ClearityFoundationClinicalTrial, DTC, GuideToPharmacology, PharmGKB, TEND, TTD, TdgClinicalTrial
- LIPA (lipase A, lysosomal acid type): NCI
- AKT1 (AKT serine/threonine kinase 1): DTC
- NT5E (5'-nucleotidase ecto): NCI
- RORC (RAR related orphan receptor C): DTC
- CD14 (CD14 molecule): NCI
- CETP (cholesteryl ester transfer protein): PharmGKB
- LEP (leptin): NCI
- CYP3A5 (cytochrome P450 family 3 subfamily A member 5): PharmGKB
- ABCB1 (ATP binding cassette subfamily B member 1): NCI, PharmGKB
- THBS1 (thrombospondin 1): NCI
- PXN (paxillin): NCI
- LPL (lipoprotein lipase): NCI
- CYP1A2 (cytochrome P450 family 1 subfamily A member 2): DTC
- CYP2C9 (cytochrome P450 family 2 subfamily C member 9): DTC
- NR1I2 (nuclear receptor subfamily 1 group I member 2): agonist; GuideToPharmacology, PharmGKB
- PRL (prolactin): NCI

Compound: LOVASTATIN
